Relations of Homo sapiens NKX2-5 in curated interaction databases, through Pathway Commons

NKX2-5 interacts with APBA1 (BioGRID) [PMID 33961781]; C1QBP (IntAct/BioGRID) [PMID 35140242]; CALM1 (BioGRID) [PMID 35140242]; CALM2 (IntAct/BioGRID) [PMID 35140242]; CALM3 (BioGRID) [PMID 35140242]; CAMTA2 (IntAct/BioGRID/HPRD) [PMID 16678093]; CIC (BioGRID) [PMID 29844126]; CLPX (IntAct/BioGRID) [PMID 35140242]; CSNK2A1 (HPRD) [PMID 9858576]; DBN1 (IntAct/BioGRID) [PMID 35140242]; DNAH10 (IntAct/BioGRID) [PMID 35140242]; ELF5 (IntAct/BioGRID) [PMID 35140242]; EMD (IntAct/BioGRID) [PMID 35140242]; EWSR1 (BioGRID) [PMID 24999758]; FBLIM1 (IntAct/BioGRID) [PMID 14757752, 33961781]; FBXO25 (BioGRID) [PMID 25725482]; FLOT2 (IntAct/BioGRID) [PMID 30021884, 35140242]; FOXA1 (IntAct/BioGRID) [PMID 25609649]; FOXE1 (IntAct/BioGRID) [PMID 25609649]; FOXH1 (HPRD) [PMID 15363409]; GATA4 (BIND/IntAct/BioGRID/HPRD) [PMID 9312027, 10075728, 10948187, 12845333, 15542826]; GRB2 (IntAct/BioGRID) [PMID 28514442, 33961781]; HAGH (IntAct/BioGRID) [PMID 35140242]; HDAC1 (BioGRID) [PMID 18851995]; HIPK1 (HPRD) [PMID 9748262].
NKX2-5 interacts with HIPK2 (HPRD) [PMID 9748262]; ID1 (BioGRID) [PMID 16556596]; ID2 (BioGRID) [PMID 16556596]; ID3 (BioGRID) [PMID 16556596]; ILF2 (IntAct/BioGRID) [PMID 35140242]; IRF4 (IntAct/BioGRID) [PMID 35140242]; JARID2 (BIND/BioGRID/HPRD) [PMID 15542826]; JMJD1C (IntAct/BioGRID) [PMID 35140242]; JUN (IntAct/BioGRID) [PMID 25609649]; KDM6A (BioGRID) [PMID 22192413]; KPNA4 (IntAct/BioGRID) [PMID 35044719]; KRTAP8-1 (IntAct/BioGRID) [PMID 32296183]; LBR (IntAct/BioGRID) [PMID 35140242]; LONP1 (IntAct/BioGRID) [PMID 35140242]; MAGED2 (IntAct/BioGRID) [PMID 35140242]; MYC (IntAct) [PMID 35044719]; NKX2-4 (IntAct/BioGRID) [PMID 35140242]; NOP2 (IntAct/BioGRID) [PMID 35140242]; PAX9 (IntAct/BioGRID) [PMID 35140242]; POLDIP2 (IntAct/BioGRID) [PMID 35140242]; PPP1R13L (BioGRID) [PMID 33961781]; RBPJ (IntAct/BioGRID) [PMID 25609649]; RBPMS (IntAct/BioGRID) [PMID 32296183]; RPA1 (IntAct/BioGRID) [PMID 35140242]; RPA2 (IntAct/BioGRID) [PMID 35140242].
NKX2-5 interacts with RPA3 (IntAct/BioGRID) [PMID 35140242]; RPL37 (IntAct/BioGRID) [PMID 35140242]; RPL39 (BioGRID) [PMID 35140242]; SHOX (IntAct/BioGRID) [PMID 32296183]; SMAD4 (IntAct/BioGRID) [PMID 21152044, 25609649]; SMG1 (IntAct/BioGRID) [PMID 35140242]; SOX10 (IntAct/BioGRID) [PMID 35140242]; SRF (HPRD) [PMID 8887666]; SRRM2 (IntAct/BioGRID) [PMID 35140242]; SSBP1 (IntAct/BioGRID) [PMID 35140242]; TBX2 (HPRD) [PMID 12023302]; TBX5 (IntAct/BioGRID/HPRD) [PMID 11431700, 12845333]; TCEAL1 (IntAct/BioGRID) [PMID 35140242]; TFAM (IntAct/BioGRID) [PMID 35140242]; TLE1 (IntAct/BioGRID) [PMID 20211142]; TLE3 (IntAct/BioGRID) [PMID 35140242, 37689310]; TLX3 (IntAct/BioGRID) [PMID 35140242]; TMED1 (IntAct/BioGRID) [PMID 35140242]; TMED10 (IntAct/BioGRID) [PMID 35140242]; TMED9 (IntAct/BioGRID) [PMID 35140242]; TPM1 (IntAct/BioGRID) [PMID 35140242]; TPM3 (IntAct/BioGRID) [PMID 35140242]; TPM4 (IntAct/BioGRID) [PMID 35140242]; TRIP10 (IntAct/BioGRID) [PMID 32296183]; USP11 (IntAct/BioGRID) [PMID 35140242].
NKX2-5 interacts with XRCC5 (IntAct/BioGRID) [PMID 35140242].